Organism: Xenopus tropicalis
Source: Gene Ontology annotations
Aspect: molecular function
Evidence codes: IBA biological aspect of ancestor; IEA electronic annotation

Genes annotated directly (2):
- sars1 (seryl-tRNA synthetase 1): enables, IEA; IBA
- sars2 (seryl-tRNA synthetase 2, mitochondrial): enables, IEA; IBA

GO term: serine-tRNA ligase activity
Catalysis of the reaction: ATP + L-serine + tRNA(Ser) = AMP + diphosphate + L-seryl-tRNA(Ser). Also catalyzes the formation of L-seryl-tRNA(Sec) from tRNA(Sec), the special tRNA for selenocysteine.
Identifier: GO:0004828
Synonyms: seryl-tRNA synthetase activity
Parent terms: is a aminoacyl-tRNA ligase activity
